Organism: Homo sapiens
Source: Harmonizome dataset COSMIC Cell Line Gene Mutation Profiles
Set type: cell line
Association: gene-cell line associations by mutation of gene in cell line
Measurement: gene mutation by data aggregation

Genes (1009):
OR10A3, WDFY2, NEK9, ZFAND4, NCAPG, PPME1, MEGF8, CEP72, DENND2A, STEAP2, WDR62, TOB2, LRP1B, EML4, ZNF236, STK32A, CDSN, FRMPD1, RBMS2, IGSF22, SLC4A10, SLC12A8, CYSLTR2, SIK1, NSA2,
TAS2R60, CNTNAP4, TAF1A, ATAD3B, MAP3K20, AHNAK2, CCNE1, SHROOM2, ZBTB18, CACNA1I, FBLN2, FPR1, ZNF572, CGNL1, ZNF678, ZNF608, WNK1, MARCHF7, GLI3, RBBP4, RFX7, SQSTM1, SPARC, KCTD2, LIG1,
CAGE1, PKD1L1, PHLDB2, LRRC58, PDILT, TNS1, PRAMEF1, MAST2, KIAA1614, OSBPL3, SCLT1, BMPR2, ELK4, KMT2C, GP5, ZNF569, DNAJC13, ANAPC16, NEU1, LRRC59, CACNG5, PIK3C2B, CDH23, FSTL4, PKM,
SAG, KLHL9, SDK1, ITGAX, ITGA1, SRP72, TONSL, CPB1, LCE1A, USH1C, TAS1R2, SMCR8, TMC5, ARHGAP25, OAS3, CLTC, IVL, ADGRF5, PADI3, MED1, PDZD2, BAIAP2L2, PLEKHA5, HDAC5, ZNF324B,
NPFFR2, SPHKAP, MAPK8IP3, TLR10, HLA-DQA1, AGTR2, MARF1, CROCC, TBCA, HYOU1, RBM12, ITGB6, CRYBG2, COQ2, LCE1E, HOXB1, NEK10, TNRC6C, EMB, COX16, TOE1, BLVRB, PXMP2, FLNB, BANP,
SKI, RPS4XP21, FBXL6, P2RY2, RMDN2, CPZ, ZNF91, TGFB2, SH3TC1, PLD4, SFXN4, ADAMTS15, OVOL3, ZNF527, ZNF667, ADGRB1, ANKRD30A, MUC5B, DRC8, MEOX2, MATK, CHIT1, TRMT2A, FMO1, PLAT,
E2F1, GGH, USP42, SLC29A4, DSG4, OR1N1, DIAPH3, PARL, SPEN, IGDCC3, PARP14, NCOR1, SNX8, OR4C15, IL4R, GABRG2, APC2, ZNF492, TMEM67, MYCBPAP, FCRL5, USH2A, CD1E, THADA, KCNS1,
SORBS1, CYP4B1, C5AR2, DAW1, LZTS1, ABCC4, DNAH10, ZNF586, MAP4K1, DSG1, SPRYD3, PARP10, OR4C12, CCDC158, SLITRK6, ANO4, BRD10, GATAD2A, GRHL3, MYO1C, TG, GSTM4, MC5R, CYP1A1, ARFIP2,
MLH3, KLHL27, COL20A1, ASTN2, PSD2, CSMD1, MIS18BP1, ZNF283, PHLDB1, SLITRK5, NDUFS4, COL5A2, PAQR8, AKAP9, ERP27, IL1A, KCNC2, ZNF256, SCN2A, NSUN6, ACSBG1, MS4A1, SNX15, IFT43, PAQR3,
MUC16, PAMR1, NFX1, SLC6A16, EPHA1, MSH4, PALB2, MYO7A, BAX, CFAP43, ZP4, ADAMTS1, INPP4B, MVP, NBPF14, SYNJ2, OR5K4, POTEC, SEPTIN10, TMEM139, CHAD, CLPTM1L, LGR5, GOLGA8H, PIGT,
WDR19, SLC39A5, GNAZ, NIPAL3, PPP1R15A, KDM3B, RYR2, HEATR6, GRIN2A, P3H1, TCL1A, PMM2, HUNK, CNTN3, ACD, AATF, SPRR2G, FMO6P, SLC1A1, SYT5, SCN9A, ATAD2, CBX2, RCN1, RNF157,
DMD, TSHZ3, ANKS1A, ITIH1, BPI, PCDHB12, RPS19BP1, MPDZ, IFT140, ATP6V1G3, GCNT2, KRTAP13-4, CPN1, CST9L, AGR2, GNG13, BCAN, CPN2, RGS13, UTP20, ZNF563, TLE4, MFSD12, GPRIN2, DKKL1,
AHI1, DHX33, KIF5A, SH2B1, IMPG2, ZMYM6, ZNF736, SELE, SYT3, GCNT2P1, DPF1, FANCM, CHPT1, GBP7, PDGFRB, PCDHA10, PDCL3, ZNF229, SUMF2, ELN, ZNF613, CPB2, DIO1, ANK3, ZNF556,
ZNF786, BBS2, USP17L2, SVIL, MEPE, ORM1, RCL1, ALDH1B1, FBXO4, OR6Y1, KLF8, RRP1B, RGS12, ATXN1, GTPBP3, GPD1, EML2, LOXHD1, HLA-E, GRN, SEZ6L2, HTR3A, LCE3E, ACBD7, ZNF583,
MMP13, GRID2, MFSD6L, PLCH2, CCDC80, MIP, HGS, ZNF43, EFCAB6, CELSR2, PCDHB1, DND1, SEMA4D, CYFIP2, FHL5, LAMA1, PKD1, PLEKHN1, NUTM2F, GCN1, SDAD1, RAD21, CAPN12, THOC1, PIGO,
TMPRSS11B, OR5F1, LTBP4, ZNF100, TRIM67, OR4A16, FCRLB, TMSB10, MARCHF4, MARCHF10, PCDHA6, CTLA4, RAPGEF1, FCHO2, JMJD7-PLA2G4B, SYNPR, ADPRH, SPEG, APC, EIF3B, TRERF1, C1QB, ARHGAP39, USP26, TSGA10,
L3MBTL3, NCF4, BDH2, OR1C1, ADAM17, KCNJ1, RIMS2, ZNF148, DENND4A, REEP6, EHBP1L1, RIMS1, CSPG4, ACAA2, KLF17, H2AX, NIN, DSC2, GABPA, ASPH, FN1, PLEKHA2, MYH4, MYO15A, FILIP1,
ADAMTS20, MCM2, HIP1R, DNAH6, CYP4F2, PHRF1, GARIN1B, SNX32, UMODL1, SYTL4, CARMIL2, KRTAP13-1, GFAP, HRH2, PML, CACNA1H, HNRNPDL, SIKE1, TRIO, KCNJ15, CRB2, GREB1, SIRT7, ADGB, DNAH11,
NUP58, PTPN7, N4BP2, LGI4, SLC29A3, UMOD, IL7R, MTHFD1L, DAAM1, COL13A1, CNGB3, SNX19, CORO6, BLTP3A, MCPH1, KRTAP4-6, ASAH1, AMBRA1, ZNF501, GPC2, ADAM29, MNS1, KRT10-AS1, SLC25A32, ADAMTS9,
TTYH1, ANXA13, CHAF1A, PCLO, FAM78A, SIM2, MAP3K5, RGP1, ABHD6, OR2V2, CCDC88A, TP53I11, SERPINA6, ABCG5, LIPE, MTHFD1, DYNC1H1, FAM90A1, JCAD, MUC17, CHD1L, MAP1A, TTC7B, SQLE, SUPT16H,
CHM, PROX2, ZNF684, FITM1, CRISPLD1, DPP4, ASTL, SYNE1, TRIM36, ENDOU, SRGAP2, ADGRV1, INMT, SPHK1, WDR7, VPS13C, DMRT2, OR8D4, SIDT1, ATP5PB, KY, UTRN, WASH4P, CUZD1, CC2D1B,
OTOA, DHX35, GALNT13, SLC39A1, TRAM1, ZNF606, G6PD, CES1, PCDHA1, EPN1, CDC42EP4, SVEP1, FNDC1, PPFIA4, ERN1, RP1L1, PPP2R5A, MTHFR, MAN2B2, ACAN, TPX2, PCSK2, TFR2, ATG3, RYR1,
QSER1, CCDC43, NEB, CCDC7, EIF4G1, HLA-DOA, DNAH3, RPL10L, GATD1, TTN, IGSF10, KNDC1, PCDH10, CASD1, PPFIBP2, B3GALT5, MAST4, SYT15, SLC2A5, GPR55, SNF8, ADIPOQ, BRWD1, CAPN13, ARMCX4,
DDX11, MLXIP, HELZ2, OLFM3, F5, ATP10B, GCOM1, CD55, LRRC4C, SCP2, OR6C1, JMJD1C, FGG, CSMD2, PCDH17, HMCN1, EVX1, SLC6A4, THBS1, C1QTNF1, RASGRP1, CD180, FAM151A, HBZ, SLC38A11,
STAG3, SPINT1, CHSY1, CTSE, DNAH14, MAP2, NCAN, HNRNPCL1, SORCS3, WHAMM, ZEB2, SPATA2, LYAR, SMC5, KDM5A, FAT1, CDH8, EPHA8, PRPF40B, KLHL10, GRIN2C, LPP, CEL, DOCK5, CAMK2G,
RALGAPA1, SPSB3, CNDP2, TRANK1, TTC39B, SYNPO2, IGF2BP3, ARMC9, PAK2, KRT35, FAM124B, USP32, ITGA4, DCAF7, ZNF266, PRRC2A, ZNF534, SPDYE4, OSBPL9, LAMA2, ITGB2, CFAP97, CHD9, ZNF233, GDAP1,
CDAN1, ASXL2, CNOT2, CUTA, TXNDC9, PEX14, EPHA4, CCDC54, MTERF3, NRP1, IP6K2, HLA-C, PDCD2L, NUMA1, ZNF546, ADAD2, PRAG1, ATXN3, CUL7, OR5H2, ANKRD35, ACSBG2, NUS1, IRS4, TRIM49,
DHX16, HHIPL1, MYT1, CDS2, NLRP11, PLXNA4, DPH6, FBXW5, ZNF239, PUS3, NCR1, ZNF502, RIF1, AMIGO2, MYH10, KCNH4, MEGF6, PCDHA5, TRPM2, AKAP7, RFX5, DLGAP4, SLC9C2, SCAPER, FAM149A,
EXOC1, DOCK7, ACOXL, PTPRD, FERD3L, PCNT, CCDC87, AVPR1A, SH2D7, DNM2, CACNA1D, CYP2D6, OR6S1, ZIM2, ABCB7, LRGUK, ANAPC5, SMURF2, CDH17, PTPRN, DAZAP1, ZNF423, IRS1, KRTAP10-5, LAMC3,
FAM9C, PPP2R3A, H2AC17, AMPH, SCGB1D2, NET1, PNMA5, EXT1, CENPE, SPTBN4, BIRC6, DNAJA1, VPS50, TMT1B, MAP2K6, RALGPS2, KLF1, ALCAM, DGKQ, CLEC16A, ZNF609, KIF7, CDCA7L, CD4, CLEC18A,
SNTG1, TCHH, CLCA2, CPD, PKHD1L1, ZNF827, SLC52A3, PRPF3, ATP13A5, MGP, SEPTIN5, XXYLT1, DDX1, BEND7, FBF1, MTUS1, ITM2A, SRCAP, CACNA1S, CDC42BPA, ZIK1, PCMTD1, ZIC3, LATS1, MRFAP1,
SPTBN5, MUL1, ANKRD55, OR7E24, NPAT, APOBEC3A, VPS26A, HERC2, RANBP2, ZNF560, PROX1, MMRN2, DDX60L, IL21, SLC26A7, MROH7, RYR3, CARD14, RASAL3, ADGRB3, CAMSAP1, NPHP1, TENM4, ITGA10, CIBAR2,
CRIM1, RAD1, GJD4, PIK3R4, HDGFL3, H3C8, ZMYM2, ESCO2, PHYH, NADK, TANGO6, ZNF99, PREPL, WNT7B, CRAMP1, IL20, CDK19, SLC4A4, PRKAR1B, PPP1R3A, RIT2, MUC4, CACUL1, ZNRF4, SPG21,
DENND5B, WNK2, C3, XIRP2, TMCO1, NEURL4, CCDC40, CMYA5, SWT1, MINDY4, TMC3, NOTCH3, TSPAN5, CTNNA3, ASPHD1, ZNF462, DCHS2, CTNNA2, NID1, ZBTB2, SLC30A9, OR2A4, RHOBTB1, SV2B, MAGEB18,
PCDHGB4, VCF2, PNPLA3, GPRASP2, SLC25A24, ZNF483, TMBIM6, MPL, CBL, GCKR, TXNDC15, CALCOCO2, MYOF, ZDBF2, LUC7L3, AFMID, SALL1, CNGA2, GJB5, CUEDC1, SIGLEC16, CD33, MMP2, TLX3, VPS41,
PCDHB13, SBF1, SOX6, ZNF622, TPTE, ACE, RTL1, OR51G2, DDR1, COL14A1, CTTNBP2, ZNF839, RNF167, TRIB3, ADGRG4, PGLYRP1, TRIM23, MEF2A, INTU, PPOX, CXXC5, DEF6, GLI1, HOXC6, TC2N,
PWP2, SH3GL3, NHSL3, BTNL3, MAP4K4, ADGRF3, RNASEL, SRRM2, RBM28, EXOC7, USP49, HOXB7, MAP1B, METTL18, DHX58, MEGF10, MMP21, DGKI, MDC1, LSR, OBSCN, OR5L2, CTCFL, PRSS38, KDELR3,
ZSCAN5B, CELA2B, CLDN9, GPR6, F11R, GPR148, FGFR3, DEPDC5, PDCD1LG2, OR52E8, SEC31A, NPR1, FCGBP, AFM, NSUN7, PLS1, PTCH1, FBN3, ATP4A, NPHP3, LAMB3, CCDC149, ZBTB7B, CD22, TXLNB,
NEGR1, ANKRD26, SLC13A2, ZNF544, PCK2, NEBL, MUC5AC, MYO5B, C3AR1, TRHDE, SPNS3, FSCN3, CFAP44, STYXL2, CDC40, CPT1B, CCNG2, CRY1, OR10A5, GUCY2F, FOXN4, ATL2, TBC1D3, FBXO10, USP43,
SLC45A1, MYH11, RTTN, RASIP1, FMN1, NEDD9, FLG, SEPHS1, FRAS1, ELAPOR2, THSD7B, SCNN1A, EPHX4, ZNF135, AKR1B10, FCGR3B, KRT6B, ILF2, NCOR2, STON2, PLAA, KIT, PEA15, HYDIN, CASZ1,
NPR2, DNAAF10, CAMK4, MUC19, ZNF334, TAB1, MYC, FGD2, DMRTC2

Gene set: KMS-11
KMS-11 cell line was derived from four patients with multiple myeloma. These cells represent a later stage of B-cell differentiation, and shows characteristics of plasma cells by secreting surface kappa chain immunoglobulins. (Experimental Factor Ontology, EFO_0005694)
